normal cellular methionine level
Schizosaccharomyces pombe, PomBase single-locus phenotype annotations

A cell phenotype observed in the vegetative growth phase of the life cycle in which the amount of L-methionine measured in the cell is normal (i.e. indistinguishable from wild type).

Identifier: FYPO:0001639
Synonyms: normal cellular L-methionine level; normal cellular methionine level during vegetative growth; normal level of methionine in cell
Parent terms: is a normal level of substance in cell during vegetative growth
Child terms with annotated genes: normal vacuolar methionine level (2)

Genes whose perturbation gives this phenotype (2):
- atg22 (vacuolar amino acid transmembrane transporter Atg22): atg22delta (deletion, Substance quantification) PMID:21307582
- vma1 (V-type ATPase V1 domain-containing subunit A): vma1delta (deletion, Substance quantification) PMID:19734666
